# fumarate transport

Organism: Aspergillus nidulans FGSC A4
Source: Gene Ontology annotations
Aspect: biological process
Evidence codes: IBA biological aspect of ancestor

The directed movement of fumarate into, out of or within a cell, or between cells, by means of some agent such as a transporter or pore.

Genes annotated directly (1):
- ANIA_07287 (protein acuL): involved in, IBA

Identifier: GO:0015741
Parent terms: is a C4-dicarboxylate transport
